Transcription factor: PCGF6 (polycomb group ring finger 6)
Species: Homo sapiens
Database: ChEA3 tissue library, hematopoietic
Content: genes co-expressed with the factor in samples of this tissue

Co-expressed genes (300):
CTC-457E21.10, COX6CP5, RP11-336A10.7, USP9YP30, RP11-536C10.2, FTHL18P, RP11-386G11.11, RP3-437C15.2, RP11-28O3.1, RP11-498E11.2, TRBV21OR9-2, MTND4P11, APOL5, CHCHD2P5, CTB-186H2.2, OR10G2, SLC6A13, UGT1A5, FTH1P27, OR6C70, AC010731.4, RP11-359H3.4, TMEM97P1, TOMM22P1, RP11-368J21.3,
MTCO2P25, CTD-2535P7.1, RPL23AP40, RP11-481N16.1, OR4C1P, ABCG8, CTD-2266L18.1, RP1-66C13.4, KRT8P38, ARHGAP36, LL22NC03-102D1.16, BRD7P6, OR56B3P, RP11-328J14.2, OTOA, SIGLEC18P, HLA-P, RP3-419C19.2, LALBA, KAAG1, IGHVII-43-1D, C9orf57, RP11-160N1.11, COX5BP2, PGAM1P4,
HSPD1P3, LGALS13, RP11-731C17.1, KPNA7, KARS1P2, LONRF2P2, TUBBP8, YPEL5P1, GPR78, CYLC1, AL121657.4, RP11-489C13.1, HTR1A, PHB1P11, NIP7P2, RP1-8B22.2, NXPE2, TTC4P1, IMPDH1P6, OR56A5, CTD-2014N11.3, CYB5AP5, OACYLP, RAC1P1, ITIH6,
GS1-259H13.7, RPS5P7, TRBV6-9, NIPA2P1, RP11-30M20.1, CT83, TEKTL1, RP11-846F4.11, RP11-62L10.1, THUMPD1P1, RP11-361A23.3, PTCHD3, KRT74, UQCRC2P1, SLC25A15P5, OR52E2, OTOP1, MTND1P14, KRT18P45, OSTN, OR1L6, SLC27A5, IL36A, OR4G2P, SPDYE20P,
ENTR1P1, CYP2C18, IL36G, ACTR3BP2, IFNA7, TMED2, ZNF736P11Y, DPP3P2, RP11-231C18.3, IL34, AZGP1P1, ADGB, CSN1S1, VWC2L, HDGFL1, AC092578.1, OR56B4, AC098817.5, TBX10, RP11-360A9.3, CTD-2312P21.1, IHO1, RPL17P11, OFD1P10Y, SBK2,
RP11-864N7.1, OFD1P6Y, RP11-809N8.6, STPG3, IL36RN, IL20RA, RBMY2EP, RP11-747H12.3, MROH2A, NBPF22P, DMRT2, OR51A10P, ADI1, GAPDHP26, FAM120B, NXPH1, GCSHP1, RP11-56P9.11, ACTG1P16, CH507-9B2.2, SLC22A6, OR51A9P, TPT1P3, RP11-638I8.1, SLC34A3,
SYT13, RP11-45P15.2, AF013593.1, RP11-338N12.1, OR5BK1P, MTRNR2L9, RP11-486B10.4, RP11-744K17.3, RP11-62G11.1, ALOX12P1, COL6A4P1, AC002366.3, RP11-72M10.5, SERPINB13, FUT3, RP11-295H24.3, RHBDF1P1, PABPC1P8, RP11-63P12.2, CTH, RP11-257I8.1, RPL7P34, RP11-618M23.1, HMGB3P26, LRRC37A12P,
RP11-40B20.1, RP11-366M4.19, RP11-365F18.3, PCGF7P, EPN2, CTD-2299I21.1, RP11-157D18.2, RP11-288C17.1, RP11-455B2.9, RP1-91J24.1, LARP1BP2, OR7E125P, RPS20P1, USH1C, RP4-560B9.6, HSD17B1, KLF14, CTD-2514C3.1, CROCCP1, RP1-261G23.4, RPL23P4, ZNF735, HTR4, EIF1P2, AC092933.4,
HCRTR2, RP11-323A7.1, TUBBP9, KIAA0825, DLEC1P1, OR13C3, RPSAP73, RP11-325K19.2, DGAT2L7P, RPSAP50, RP11-177C12.4, PNLIPRP1, PPIAP28, RP11-438O11.1, PCSK1, OR51F2, RP11-157G21.2, AC007562.1, AC023283.1, RP11-530I17.2, BTF3P13, CFHR5, DUX4L18, RP11-80H18.3, PTPRB,
SLC22A8, AC112198.1, OR1S2, ARL6IP1P3, POTEH, KRT18P42, ZNF385D, SLC22A14, ZNF705B, VTI1BP1, RP11-440D17.5, MALL, RP11-484L7.1, MZT1, AC010894.4, C1orf146, H2BC26, PCDHB1, CLPSL1, C3orf86P, AC091492.2, NKPD1, FAM166AP2, GRM8, CTB-167G5.6,
SLC39A12, KLHL2P1, APLP1, OR4F17, ALDH1L1, IFNE, RP11-438L7.3, MEIOC, HAUS1P2, ASIC5, RAD54L2, UTP11, RP11-630D6.1, AC129778.2, ZNF519P4, SCN3A, RPL12P50, ALG14, PRPS1P1, RP11-20O24.1, HMGB3P12, DPF3, OR51H2P, RPL32P31, EEF1B2P5,
RP11-597A11.3, CLRN1, UBXN2B, RP11-1037D22.1, CSPG4P12, C1DP1, PTCHD1, RAPGEF4, RP5-859M6.1, RP11-177B4.1, SLCO6A1, CLEC19A, CUL1P1, TSSK1A, UBE2U, RPL6P7, RSPO3, RP1-48J14.1, RFKP1, TRAPPC13, GRID2, QPRT, SPINK1, INO80C, CTD-2045M21.1
